Organism: Mus musculus
Source: Enrichr library Allen Brain Atlas
Set type: genes expressed above or below the brain average in a brain structure
Resource: http://www.brain-map.org/

Up-regulated or higher (301):
Frmd6, Ypel3, Zfp771, Hivep3, Dyrk2, Lamc2, Dennd5b, Msl3, Susd4, Drp2, Plxnd1, Prex1, Ctnnd2, St6gal2, Rasal2, Egr3, Snw1, Arl5c, Hgf, Pik3r1, Tspan14, Ubtd2, Cav2, Tbr1, Sidt1,
Efna5, Arhgap32, Itgav, Oxsm, Dkkl1, Rnf214, Adamts9, Tnrc18, Dusp6, Srpx, Slc27a5, Padi3, Scube1, Lratd2, Klhdc1, Enc1, Csmd1, Prag1, Tmem44, Satb1, Ccnt1, Prkcb, Dpp3, Soat2, Rgs20,
Gins1, Tmem151a, Susd5, Spag5, Pdk1, Cadm2, Pknox2, Mapk4, Trak2, KIAA1549L, Jsrp1, Tmem63c, Klf10, Pamr1, Dr1, Ier5, Pcdhb4, Ros1, Rhobtb2, Npnt, Ccn3, Krt77, Tnfrsf11a, Hs3st2, Mrpl48,
Thrb, Chmp7, Rbm6, Zbtb16, C8ORF46, Rragd, Ociad2, Extl1, Dlgap3, Gnl1, Pir, Arhgap25, Melk, Slc60a1, E2f3, Sfxn3, Tmem215, D130043K22Rik, Dnajc13, Egln1, Ankra2, Opcml, Pde8b, Selenok, Fadd,
Bsn, Stard3, Pak1, Dusp3, Kcnt2, Limch1, Ttll11, Klk5, Dusp9, Pdzrn3, Spry2, KIAA1715, Glt8d2, Syt16, Pip5k1c, Abcd2, Arl16, Stx1a, Mat2b, Myo9b, Vopp1, Per1, Zfp428, Hcfc2, Serpinc1,
Pclo, Cdc26, Ptn, KIAA1107, Ctu1, Septin8, KIAA1462, ZNF43, R3hdm1, Ltk, Dhh, Stard8, Atg4c, Sgtb, Kcnh5, Ccdc86, Camk1g, Shisa5, Irgq, Polr3h, Dtx4, Cry2, C16ORF91, Igsf9b, Ing2,
Nlk, Dpy19l1, Zbtb45, Wnt9a, Myrip, A2ml1, Slc39a10, Cdh10, Fam131a, Tmem14a, Ncf2, Fgfr1op2, Raph1, Nfix, Vapa, C17ORF96, Mef2c, Acap1, Qtman, Aco1, Thpo, Ap4s1, Mical2, Pak5, Creb3l4,
Arc, Cacnb4, Insm2, Ykt6, Acvr1b, Tlnrd1, Ctnna2, Vps8, Zfp281, Slc9a9, Dpp8, Vipr1, Cckbr, Rock2, Bhlhe40, Dym, Fam124a, Mmadhc, CCL21, Hpgds, Top2b, Ephb6, Dctn6, Katnal1, Tmem196,
Spire1, Chrnd, Exoc8, Efhd2, Slc4a11, Hkdc1, Kcnh7, Chrm3, Lingo1, Utp25, Cntn3, Rpap3, Akirin1, Hoxc12, Ppm1l, Sel1l3, Dact2, Rorb, Lrrc4c, Tnnc1, Cdh12, CLEC18B, Nectin3, Alas2, Zdhhc8,
Kcnb1, Cyrib, Rb1, Dnajc14, Myl4, Dusp14, Zfp697, Dolpp1, Doc2a, Cggbp1, Dtwd1, Tbc1d30, Smtnl1, Hecw2, Mras, Gca, Ppid, Hes5, Grm3, Hmgcr, Cebpe, Cacng3, Wnt10a, Kcnq5, Srpk2,
Usp12, Cbx6, Adrb1, Afap1l1, Nol4, Dkk3, Klf9, Apba2, Gatad2b, Satb2, Gipc1, Kcnv1, Abcb6, Tmem198, Gsc2, Adam10, Mllt3, Lrrc57, R3hdm2, Fhod3, Itpa, Nr4a1, Bmp1, Ttc7, Atoh8,
Blnk, Prickle1, Rab6a, Rxrg, Sytl2, Tmem132d, Pou5f2, Ppm1k, Abhd14a, Map3k10, Fat3, Cux2, Acap3, Tspan5, Slc30a4, Il17ra, Ifrd1, Oip5, Arpp19, Nt5c, Dcbld2, Hes1, CXORF56, Cck, C17ORF59,
Ndfip2

Down-regulated or lower (300):
Abat, Abcc2, Abhd3, Abhd4, Ache, Acsbg1, Adamts2, Aldh1l1, Aldoc, Alkbh3, Amigo2, Ampd2, Ampd3, Amy2b, Ankrd24, Ankrd55, Ano6, Anxa2, Apeh, Hap1, Apln, Aqp4, Arhgap36, Arhgef10, Arhgef40,
Arl10, Arpc2, Arrdc1, Aspa, Atf3, Atic, Atp11a, Atp13a4, Atp1a2, Atp1a4, Atp5pf, Avil, Axin1, B3galt5, Baiap3, Bcan, Btd, C14ORF37, C16ORF62, C1ql2, Ca2, Cachd1, Cacna2d2, Cacng5, Calb2,
Capza1, Carhsp1, Carmil3, Cav1, Cd63, Cd74, Cd81, Cdh23, Chst2, Ciao1, Clcn5, Cldn11, Clic6, Cmtm5, Cmtm8, Col11a1, Col5a2, Col9a1, Copb2, Coq7, Cp, Cpt1a, Csf1, Csrp1, Cstb,
Cyp27a1, CYP2J2, Daam2, Dbi, Dctd, Ddc, Dennd1b, Dlk1, Dpysl3, Dpysl5, Ece2, Efemp2, Ehd4, Elof1, Elovl5, Endod1, Etfa, Exosc3, Fa2h, Fads1, Fbxl13, Fbxl4, Fgfr1, Fgfr2, Fhl1,
Fnta, Frmd4b, Fstl1, Fzd8, Gabrg1, Gabrq, Gal, Galnt1, Galr1, Gatm, Get1, Gfap, Gfra1, Gja1, Gjb6, Gjc3, Gkap1, Glo1, Glp1r, Glra1, Gltp, Glul, Gmps, Gphn, Gpr101,
Gpr137, Gprc5b, Gpx3, Grb10, Hand1, Hcrtr1, Higd1a, Hmga1, Hmgcs2, Hopx, Hspb8, Htr1b, Htr2c, Idh2, Ifi204, Igdcc4, Igf2, Il17rb, Inpp4b, Irag1, Isl1, Isoc1, Isyna1, Itgb1bp1, Itih3,
Jund, Kcnj13, Kcnj16, Kcnk13, Kctd9, Kif5b, Ldlr, Lgals8, Lhfpl3, Lhx5, Lrig1, Lrsam1, Ltbp3, Maged2, Magel2, Ebf3, Masp2, Mettl21a, Mgp, Mki67, Mmp15, Mobp, Mog, Msto1, Mag,
Myl9, Mylk, N4bp2, Ndrg1, Necab2, Nek5, Nfyc, Ngfr, Nit2, Nol7, Nrsn2, Nts, Oprm1, Optn, Orc3, Osbpl9, Pacs2, Pard6g, Pbx3, Pcdha7, Pcolce2, Pcsk6, Pdgfrb, Peg10, Pgm1,
Pigp, Pla2g7, Plcd1, Plcd4, Plekhg2, Plekhg3, Plekhh1, Plod1, Plp1, Pofut2, Prdx1, Mbp, Prr5l, Prrx2, Ptgds, Pmp22, Qdpr, Qki, Rab3il1, Rasgrp3, Rbm4, Rec8, Ret, Rfk, Rit2,
RNASET2, Rnf13, Rps24, S100a16, Samhd1, Scarb1, Scg2, Sdc2, Sdc4, Selenop, Sema4g, Sema6a, Sema6d, SERPINB1, Serpinh1, Slc10a4, Slc17a6, Slc18a2, Slc29a1, Slc2a5, Slc34a1, Slc36a4, Slc38a1, Slc38a4, Slc4a2,
Slc4a4, Slc5a3, Slc6a11, Slc6a4, Slc6a9, Slc8a3, Slco3a1, Sms, Snx20, Snx22, Sox10, Spag1, Sparc, Stat3, Steap2, Stk32a, Tacr3, Tanc1, Tbc1d4, Tbkbp1, Tcf7l2, Tfpi, Timp3, Tmem106c, Tmem176a,
Tmem176b, Tmem63a, Tppp3, Trabd, Tspan2, Ttc39a, Ttyh2, Tulp4, Txnip, Ublcp1, Usp54, Vat1, Vat1l, Vim, Vwa1, Vwf, Wscd1, Yars1, Zbtb20, Zcchc12, Zdhhc20, Zfhx3, Zfp423, Zfp521, Zfp618

Gene list: dorsal pallium/isocortex
